# ZNF878 (zinc finger protein 878)

Organism: Homo sapiens
Source: ChEA3 tissue library, muscle
Content: genes co-expressed with the factor in samples of this tissue

Co-expressed genes (300):
NFYA, GTF2F1, TRIM36, SRRT, DDIAS, ODC1, EIF4A3, CDKN2AIP, ZNF217, ZNF280A, ALYREF, CCNE1, KPNA2, PRR23D1, ZSCAN5DP, RP11-366M4.19, PRR23D2, CTR9, PRELID3BP4, RP11-432M8.13, CTC-512J14.5, AC073135.3, B3GALNT2P1, ZSCAN5C, RBBP6,
RP11-56P9.11, KDM4E, RP11-735A19.2, RP11-432M8.11, RP11-60C6.6, PRSS58, TRIM51FP, TRIM51HP, ZNF705EP, PRELID3BP6, PNP, TRIM51G, RP11-432M8.8, PRAMEF12, PRAMEF1, TRIM49B, RP11-321E2.11, FRG2EP, AC004870.5, ZSCAN5B, PRAMEF11, RP11-432M8.9, KLF18, FRG2, PRAMEF6,
PRAMEF14, RP11-321E2.6, RFPL4B, ZNF705A, PRAMEF20, SSU72L4, LEUTX, DUXA, SSU72L5, RP11-60C6.5, RPL7P35, FAM90A28P, TRIM48, PRAMEF28P, MBD3L3, TRIM64B, ZSCAN4, HNRNPCL1, FRG2B, TRIM53AP, DBR1, TRIM51, TRIM53CP, PRAMEF10, PRAMEF18,
MBD3L2, SNAI1P1, FAM90A27P, PRAMEF7, RP11-60C6.8, HNRNPCL2, SSU72L2, PRAMEF8, PRAMEF5, C1DP3, RP11-321E2.13, TRIM51DP, NXF1, TRIM53BP, RP11-432M8.17, PHB1P11, TRIM51BP, DPPA3, PRAMEF15, RP11-432M8.2, PRAMEF22, NLRP4, RP11-88I21.1, RP11-123G9.1, RBMXP4,
SPTY2D1, TRIM49D2, TRIM43B, RP11-554D14.4, RP11-63E5.1, CTB-25J19.1, KHDC1P1, MBD3L5, RP11-707M1.9, TRIM49D1, TUBB4B, C1DP2, TRIM51CP, ZNF296, PRAMEF26, NT5C1B, RP11-321E2.10, RP11-366M4.8, RP11-265D19.6, SLC34A2, PRAMEF2, PRAMEF33, PRAMEF4, HNRNPCL3, CCNA1,
TRIM43, RP11-435F17.3, NT5C1B-RDH14, DEFB119, FAM90A25P, PRAMEF9, ZNF679, ALPG, TPRX1, ZNF214, PRAMEF36P, RP11-219H23.2, RFPL2, TRIM49C, RFPL1, RP11-440D17.5, TRIM43CP, FRG2C, TRIM64, USP29, ZNF887P, NEUROG2, RP11-107P7.1, RP11-257K9.8, TPRX2,
DNTT, KHDC1L, FAM90A23, PRAMEF32P, ZNF705D, SOX9, PRAMEF17, TRIM64FP, DNAJA1, CTD-2325A15.3, RP11-366M4.14, AL008723.1, RAET1K, FRG2FP, ULBP3, AC084121.17, RFPL3S, KRT19P1, PRAMEF27, CTC-360J11.5, CTC-360J11.6, WDR45B, MAPRE1, ADNP2, PRAMEF30P,
PRAMEF25, FBXO33, ZNF705G, TRIM49, ZNF551, RP11-471N19.1, RP5-1106E3.1, SLC10A4, TRIM51EP, GBX2, FAM90A10, HSPA8, AC073135.2, CT476828.11, CT476828.22, FAM90A17, HNRNPF, B3GNT2, YRDC, RNF4, RP11-432M8.12, GPBAR1, ZNHIT6, EXOSC10, RFPL4A,
STARP1, CTD-2132H18.5, SSU72L6, RP11-1217F2.22, UBTFL7, RP11-56P9.4, PRAMEF13, ELOVL4, RP11-313I2.7, STIL, FOXR1, UBE2S, SRSF8, ACTBP11, PABPN1, KLF17, ZNF735, C1DP4, ATP5PBP7, RP11-360K13.2, RP11-432M8.19, PPP2CA, PRR20C, SPAG11A, FAM218A,
RP11-506B6.7, SIAH1, PRAMEF35P, DHX9, DUXB, PRELID3BP7, ATP5PBP3, RCOR1, PRR20A, PRR20B, PRR20D, PRR20E, CDC20, FOXO3B, NUDT11, RP11-738O11.9, RP11-351I21.7, RP11-321E2.5, FOXO1B, TAF4B, BECN2, FAM90A2P, ZIK1, RFPL4AL1, RP11-440D17.1,
RP11-404J24.1, NOLC1, C21orf91, SPMAP2, EZH2, RP11-365H23.1, CCNJ, FAM90A13, ILF2, BRD2, BRDTP1, CRY1, SACK1D, PKN2, C8orf33, SETP21, INSM1, UBTFL5, PRAMEF31P, UBE2FP1, CAB39P1, DUSP12, RP11-72M10.5, RP11-313I2.10, PRAMEF34P,
CLEC17A, MEX3C, ARC, CENPO, KLHL15, DBF4, UBTFL6, RP11-72M10.8, UBTFL1, TRIM64EP, YTHDC1, CTB-14A14.2, YWHAQ, GLMN, ATAD2, SGO2, CTC-278L1.1, CBX4, NECTIN3, LRRC42, FAHD2P1, NUP58P1, EMBP1, RP11-432M8.16, HDAC2
